Organism: Homo sapiens
Source: Probes & Drugs

Targets (8):
- CDK5R1 (cyclin dependent kinase 5 regulatory subunit 1): biochemical pActivity 6.77; cellular pActivity 6.77
- DYRK1A (dual specificity tyrosine phosphorylation regulated kinase 1A): biochemical pActivity 7.54
- CDK2 (cyclin dependent kinase 2): biochemical pActivity 7.96
- CCNA1 (cyclin A1): cellular pActivity 7.96
- CDK9 (cyclin dependent kinase 9): biochemical pActivity 8.22; cellular pActivity 8.22
- CCNA2 (cyclin A2): biochemical pActivity 7.96
- CDK5 (cyclin dependent kinase 5): biochemical pActivity 6.77; cellular pActivity 6.77
- CCNT1 (cyclin T1): biochemical pActivity 8.22; cellular pActivity 8.22

Compound: MERIOLIN 3
